Organism: Escherichia coli K-12
Source: Gene Ontology annotations
Aspect: biological process
Evidence codes: IEA electronic annotation

Genes annotated directly (1):
- kdgT (2-dehydro-3-deoxy-D-gluconate:H(+) symporter): involved in, IEA

GO term: 2-keto-3-deoxygluconate transmembrane transport
The process in which 2-keto-3-deoxygluconate is transported across a lipid bilayer, from one side of a membrane to the other.
Identifier: GO:0046411
Parent terms: is a monocarboxylic acid transport; is a monosaccharide transmembrane transport; is a carboxylic acid transmembrane transport
